microRNA set: KRT38
Species: Homo sapiens
Database: miEAA, miRTarBase mature

microRNAs (1):
hsa-miR-335-5p
